# Atg12 conjugating enzyme activity

Organism: Gallus gallus
Source: Gene Ontology annotations
Aspect: molecular function
Evidence codes: IBA biological aspect of ancestor; IEA electronic annotation

Isoenergetic transfer of Atg12 from one protein to another via the reaction X-Atg12 + Y = Y-Atg12 + X, where both the X-Atg12 and Y-Atg12 linkages are thioester bonds between the C-terminal amino acid of Atg12 and a sulfhydryl side group of a cysteine residue.

Genes annotated directly (1):
- ATG10 (autophagy related 10): enables, IBA; IEA

Identifier: GO:0061651
Parent terms: is a Atg12 transferase activity; is a ubiquitin-like protein conjugating enzyme activity
